Organism: Homo sapiens
Source: Harmonizome dataset Sanger Dependency Map Cancer Cell Line Proteomics
Set type: cell line
Association: gene-cell line associations by differential expression of genes across cell lines
Measurement: protein expression by mass spectrometry

Higher abundance (98):
ACTBL2 ACTN2 AGPS AGRN AHNAK2 ALDH18A1 ANXA4 APOL2 ARSA BAIAP2 BANF1 C2CD2 CBR3 CCDC117 CDC42BPB CDC50A CES2 CFAP20 CHMP3 COG7 COL18A1 COMMD5 COMMD9 CSNK2A2 DDX55
DHRS2 DIP2B DNM1L DNM2 DNM3 DYNC1I2 DYNC1LI2 EDC4 ENDOG EPB41L2 EPS8L2 ERBB2 ESRP1 EVL EZR FLII FSTL1 GAN GLS GLS2 GNAI3 GNB1 HEXIM1 ILK KANK2
KATNAL2 KIF20B KLC1 LDHA LDHAL6B LIMS1 MCU MOB4 MPG MYO18A NF2 NPLOC4 NUMB OR4E2 PDXK PFKP PHLDA1 PLCD3 PPP1CB PPP4R1 PRKRA PSMD1 PSMD12 PSMD8 PTBP2
PTRH1 PYGB RAB21 RAB6A RAP1GDS1 RNASET2 RPS10 RPS15A SCG2 SH3GLB2 SLC30A1 SPIRE1 SRP9 SRSF12 STRN TLN1 TRIQK TSG101 TSPAN14 TWSG1 UBAP1 UPF1 VCP

Lower abundance (97):
- TECPR2 (tectonin beta-propeller repeat containing 2)
- CWC15 (CWC15 spliceosome associated protein)
- SFI1 (SFI1 centrin binding protein)
- FAAH (fatty acid amide hydrolase)
- COBLL1 (cordon-bleu WH2 repeat protein like 1)
- TPPP (tubulin polymerization promoting protein)
- ZZZ3 (zinc finger ZZ-type containing 3)
- CUTC (cutC copper transporter)
- SPEN (spen family transcriptional repressor)
- KLF13 (KLF transcription factor 13)
- ZNF248 (zinc finger protein 248)
- SSBP1 (single stranded DNA binding protein 1)
- NTF3 (neurotrophin 3)
- SCAMP3 (secretory carrier membrane protein 3)
- OXLD1 (oxidoreductase like domain containing 1)
- MMS19 (MMS19 cytosolic iron-sulfur assembly component)
- TMEM59 (transmembrane protein 59)
- C9orf78 (chromosome 9 open reading frame 78)
- ACADM (acyl-CoA dehydrogenase medium chain)
- ZFP91 (ZFP91 zinc finger protein, atypical E3 ubiquitin ligase)
- PFKM (phosphofructokinase, muscle)
- WDR75 (WD repeat domain 75)
- SNRPA (small nuclear ribonucleoprotein polypeptide A)
- BABAM1 (BRISC and BRCA1 A complex member 1)
- RNF168 (ring finger protein 168)
- TCERG1 (transcription elongation regulator 1)
- SRSF2 (serine and arginine rich splicing factor 2)
- GTF2A2 (general transcription factor IIA subunit 2)
- SMARCD2 (SWI/SNF related BAF chromatin remodeling complex subunit D2)
- TIPIN (TIMELESS interacting protein)
- LRP1 (LDL receptor related protein 1)
- MYBBP1A (MYB binding protein 1a)
- ADI1 (acireductone dioxygenase 1)
- TAF4 (TATA-box binding protein associated factor 4)
- LANCL2 (LanC like glutathione S-transferase 2)
- TDP2 (tyrosyl-DNA phosphodiesterase 2)
- TRIM24 (tripartite motif containing 24)
- MORF4L1 (mortality factor 4 like 1)
- GTSE1 (G2 and S-phase expressed 1)
- MEF2B (myocyte enhancer factor 2B)
- WDR44 (WD repeat domain 44)
- MAP2K4 (mitogen-activated protein kinase kinase 4)
- CLCN6 (Cl-/H+ antiporter 6)
- ITGB2 (integrin subunit beta 2)
- PRCC (proline rich mitotic checkpoint control factor)
- TSC22D4 (TSC22 domain family member 4)
- RNF169 (ring finger protein 169)
- FILIP1L (filamin A interacting protein 1 like)
- CEP290 (centrosomal protein 290)
- SYF2 (SYF2 pre-mRNA splicing factor)
- POLR1D (RNA polymerase I and III subunit D)
- DNAJB6 (DnaJ heat shock protein family (Hsp40) member B6)
- RBM15 (RNA binding motif protein 15)
- TRPC3 (transient receptor potential cation channel subfamily C member 3)
- RRP12 (ribosomal RNA processing 12 homolog)
- MXRA7 (matrix remodeling associated 7)
- APOL4 (apolipoprotein L4)
- HELLS (helicase, lymphoid specific)
- EMC3 (ER membrane protein complex subunit 3)
- NUCKS1 (nuclear casein kinase and cyclin dependent kinase substrate 1)
- BRI3BP (BRI3 binding protein)
- PI4KA (phosphatidylinositol 4-kinase alpha)
- BNIP3 (BCL2 interacting protein 3)
- CBX3 (chromobox 3)
- FANCI (FA complementation group I)
- UTP3 (UTP3 small subunit processome component)
- WAPL (WAPL cohesin release factor)
- SLC35F6 (solute carrier family 35 member F6)
- ZNF229 (zinc finger protein 229)
- LEO1 (LEO1 component of Paf1/RNA polymerase II complex)
- CUL4B (cullin 4B)
- RPL28 (ribosomal protein L28)
- SNRPB2 (small nuclear ribonucleoprotein polypeptide B2)
- NOP2 (NOP2 nucleolar protein)
- HSPA6 (heat shock protein family A (Hsp70) member 6)
- CMAS (cytidine monophosphate N-acetylneuraminic acid synthetase)
- FABP5P11 (fatty acid binding protein 5 pseudogene 11)
- NDUFB11 (NADH:ubiquinone oxidoreductase subunit B11)
- PLD2 (phospholipase D2)
- HNRNPA1 (heterogeneous nuclear ribonucleoprotein A1)
- CDH1 (cadherin 1)
- INTS6 (integrator complex subunit 6)
- MRPL30 (mitochondrial ribosomal protein L30)
- MBLAC2 (metallo-beta-lactamase domain containing 2)
- ARHGAP30 (Rho GTPase activating protein 30)
- LOC105376797
- MED21 (mediator complex subunit 21)
- SPINT1 (serine peptidase inhibitor, Kunitz type 1)
- SUPT7L (SPT7 like, STAGA complex subunit gamma)
- RRP8 (ribosomal RNA processing 8)
- UBE2D3 (ubiquitin conjugating enzyme E2 D3)
- DCTN6 (dynactin subunit 6)
- CYBA (cytochrome b-245 alpha chain)
- BCLAF1 (BCL2 associated transcription factor 1)
- FIS1 (fission, mitochondrial 1)
- NOLC1 (nucleolar and coiled-body phosphoprotein 1)
- TRO (trophinin)

Gene list: SK-OV-3
cell line derived from Ovarian Carcinoma Metastasis (Cell Model Passports, SIDM00079)
Link: https://cellmodelpassports.sanger.ac.uk/passports/SIDM00079
